Gene set: spindle
Species: Homo sapiens
Database: Harmonizome dataset GO Cellular Component Annotations 2023
Description: The array of microtubules and associated molecules that forms between opposite poles of a eukaryotic cell during mitosis or meiosis and serves to move the duplicated chromosomes apart. (Gene Ontology, GO_0005819)
Link: http://amigo.geneontology.org/amigo/term/GO:0005819
Set type: cellular component
Association: gene-cellular component associations from curated gene annotations
Measurement: association by literature curation

Genes (211):
AAAS, AFG2A, AFG2B, AGBL5, ANAPC5, ANAPC7, ANKFN1, ANKRD53, ANXA11, ARL3, ATAT1, AURKA, AURKB, AURKC, BCL2L10, BOD1, BUB1B, CALM1, CALM2, CALM3, CAPG, CAPN6, CBX1, CBX3, CCAR2,
CCDC117, CCDC57, CCSAP, CD180, CDC14A, CDC14B, CDC14C, CDC16, CDC20, CDC27, CDC42, CDC6, CDC7, CDK1, CENPE, CENPF, CHAMP1, CIAO2B, CKAP2, CKAP2L, CLASP1, CLASP2, CLTC, CLTCL1, CSNK1A1,
CSNK1D, CSPP1, CTDP1, CUL3, CXCR2, CYLD, DCDC1, DCDC2, DCTN1, DCUN1D5, DIAPH1, DLGAP5, DR1, DYNLL1, ECT2, EFHC1, EML1, EML2, EML3, EML4, EPB41, ERCC2, ESPL1, FAM110A, FAM161A,
FBXO5, FLCN, GEM, GOLGA2, HASPIN, HAUS3, HDAC3, HECW2, HEPACAM2, HMMR, HNF4G, HNRNPU, HSPA2, IKBKG, INCENP, IQCB1, JTB, KAT14, KAT2A, KAT2B, KATNA1, KATNAL1, KATNAL2, KATNB1, KATNBL1,
KIF11, KIF16B, KIF20A, KIF22, KIF23, KIF2A, KIF2B, KIF2C, KIF3A, KIF3B, KIF4A, KIFAP3, KIFC1, KIFC2, KLHL22, KNSTRN, LIMK2, LSM14A, MAD1L1, MAD2L1, MAD2L2, MAEA, MAK, MAP1S, MAP4,
MAP9, MAPK1, MAPRE1, MBIP, MMS19, MYF6, MZT1, MZT2A, MZT2B, NCOR1, NEDD9, NGRN, NIN, NUDC, NUDCD2, NUMA1, NUP62, NUSAP1, ODAM, PARP4, PHLPP2, PINX1, PKD2, PKHD1, PKP4,
PLK1, POLB, PRC1, PSRC1, PTPN7, PYCR3, RACGAP1, RGS14, RMDN1, RMDN2, RMDN3, RPS3, RTRAF, SAC3D1, SACK1D, SEPTIN12, SGF29, SHCBP1L, SIRT2, SKA1, SKA2, SKA3, SLC34A1, SPAG5, SPICE1,
SPOUT1, TACC3, TADA2A, TADA3, TAF1D, TBCK, TBL1X, TBL1XR1, TFDP2, TMEM9, TPPP, TPR, TPX2, TRAPPC14, TRAT1, TTK, TTL, TUBB1, TUBB2A, TUBB2B, TUBB3, TUBB4A, TUBB4B, TUBB6, TUBB8,
TUBB8B, TUBG1, TUBG2, TUBGCP3, USP44, WAPL, WDR5, WDR62, WRAP73, YEATS2, ZZZ3
